# Bone marrow failure-diabetes mellitus syndrome

Organism: Homo sapiens
Source: Orphanet rare diseases and associated genes

Associated genes (1):
- DUT (deoxyuridine triphosphatase): disease-causing germline mutation(s), PMID:28073829 PMID:35611808

Identifier: ORPHA:725898
Parent terms: is a Rare genetic diabetes mellitus; is a Rare constitutional aplastic anemia; is a Inherited bone marrow failure disorder with immune defect
